Organism: Drosophila melanogaster
Source: FlyBase phenotype annotations (phenotypic class, or the anatomical structure affected)

Genes whose perturbation gives this phenotype (3):
- pnt (pointed): pnt<Δ88> PMID:12967983
- spi (spitz): spi<1> PMID:12967983
- vn (vein): vn<L6> PMID:12967983

Further genes annotated to more specific terms (100):
AP-2mu, N, prel, Fmr1, Pten, ena, Dronc, sli, ab, robo1, RtcB, Patronin, esn, Rab1, Abl, numb, Atg5, Nak, kn, rictor, Rab5, Dscam1, lola, Jra, gammaTub23C,
wts, heca, slmb, Nrg, Dlic, cv-c, S, amos, Cirl, sens, mir-124, Yip1d1, Dark, unc-104, insc, spdo, Egfr, ct, AP-1-2beta, exd, drpr, hth, eff, mir-9a, Nab2,
hiw, Yif1, Dcr-1, gcm, AP-2alpha, Sin1, prd1, Ube3a, sn, Sod1, aop, Nmnat, vvl, Sec71, Sox14, Ppt1, Gr63a, cnn, Poxn, Iswi, Rac1, usp, ttk, path, wor,
pnr, spas, robo2, RluA-1, stan, Atg8a, TBPH, Ndg, hpo, trn, abd-A, Cul1, chb, Alg10, xit, sna, spen, Vps28, shrb, Adf1, Imp, Syx7, atl, Sar1, Mical

Phenotype: larval intersegmental nerve sensory neuron
Larval sensory neuron that fasciculates with an intersegmental nerve. In abdominal segments 1-7, these are the sensory neurons located in the dorsal and lateral clusters (Campos-Ortega and Hartenstein, 1997; Singhania and Grueber, 2014).
Identifier: FBbt:00001998
Synonyms: anterior fascicle sensory neuron
Parent terms: is a embryonic/larval sensory neuron; is a larval PNS neuron; part of larval peripheral nervous system
Child terms with annotated genes: desC neuron (2); desD neuron (1); des2 neuron (1); dch3 neuron (1); lesA neuron (2); les3 neuron (1); larval abdominal lch5 neuron (20); larval dorsal multidendritic neuron (81); larval thoracic lateral multidendritic neuron (4)
